Organism: Pseudomonas aeruginosa PAO1
Source: Gene Ontology annotations
Aspect: biological process
Evidence codes: IBA biological aspect of ancestor; IEA electronic annotation; IMP mutant phenotype

Genes annotated directly (3):
- spuF (polyamine transporter PotG): involved in, IMP PMID:12081945; IEA
- spuG (polyamine transporter PotH): involved in, IMP PMID:12081945
- spuH (polyamine transporter PotI): involved in, IMP PMID:12081945

Genes annotated directly: involved in, IBA (12):
spuE PA0203 PA2592 PA2711 PA1410 PA0602 PA0323 spuD PA0604 potD PA0295 PA4985

Genes annotated directly: involved in, IEA (4):
- PA0206
- PA0326 (ABC transporter ATP-binding protein)
- PA0603 (ABC transporter ATP-binding protein)
- potA2

GO term: putrescine transport
The directed movement of putrescine into, out of or within a cell, or between cells, by means of some agent such as a transporter or pore. Putrescine is 1,4-diaminobutane, the polyamine formed by decarboxylation of ornithine and the metabolic precursor of spermidine and spermine.
Identifier: GO:0015847
Parent terms: is a polyamine transport
